Set: mitotic spindle assembly
Species: Danio rerio
Database: FishEnrichr library Phenotype GeneRIF
Set type: genes linked to the term through PubMed papers that mention both

Genes (14):
192346 cep72 cep131 ehd3 bbs4 tp53 cep83 aurka cpap cetn4 cfap53 cep290 bmb ehd1b
